Decreased Plasmacytoid Dendritic Cell Number MP:0008124
Mus musculus, Enrichr library MGI Mammalian Phenotype Level 4 2024

Set type: genes associated with a phenotype
Resource: http://www.informatics.jax.org/

Genes (13):
- Bcl11a (BCL11 transcription factor A)
- Sppl2a (signal peptide peptidase like 2A)
- Gpr183 (G protein-coupled receptor 183)
- Flt3 (FMS-like tyrosine kinase 3)
- Pclaf (PCNA clamp associated factor)
- Ikzf1 (IKAROS family zinc finger 1)
- Flt3l (FMS-like tyrosine kinase 3 ligand)
- Gmds (GDP-mannose 4, 6-dehydratase)
- Vps13a (vacuolar protein sorting 13A)
- Tmem127 (transmembrane protein 127)
- Stat2 (signal transducer and activator of transcription 2)
- Zdhhc2 (zinc finger, DHHC domain containing 2)
- Irf4 (interferon regulatory factor 4)
